# MP_ABNORMAL_SEROTONERGIC_NEURON_MORPHOLOGY

Organism: Mus musculus
Source: MSigDB 2026.2.Mm, Mammalian Phenotype Ontology

any structural anomaly of the neurons that secrete serotonin

Members (7):
- Bdnf (brain derived neurotrophic factor)
- En1 (engrailed 1)
- Fev (FEV transcription factor, ETS family member)
- Nkx2-2 (NK2 homeobox 2)
- Slc6a4 (solute carrier family 6 (neurotransmitter transporter, serotonin), member 4)
- Slitrk2 (SLIT and NTRK-like family, member 2)
- Tph2 (tryptophan hydroxylase 2)

Exact source: MP:0003877
